Organism: Mus musculus (genes given as human orthologs)
Source: Harmonizome dataset Allen Brain Atlas Adult Mouse Brain Tissue Gene Expression Profiles
Set type: tissue
Association: gene-tissue associations by differential expression of gene across tissues
Measurement: gene expression by in situ hybridization

High expression (941):
DCAF11, PRPF4, PTPRC, MIX23, SOX18, NELFB, MBTPS2, GOT1, SLC35A3, BABAM1, SMG6, LONP1, SDHB, CSRP2, UHMK1, SLC2A2, NDUFAF7, LAMB1, MAP2K3, COQ9, LDHD, TOP3B, IDH3B, DUSP13B, KIF1A,
SYN3, RAVER1, NME5, SYT4, TMEM41B, EPS15L1, ATP5MC1, PTGR2, PRDM2, SHOX2, KCNK9, FAU, DOK7, NOX1, HCRTR2, MICOS10, MOCS2, CFAP69, NPHP3, ATP8A2, DGKQ, PDSS2, DHX29, MROH1, MIP,
ZNF274, ATG9B, PSMC1, MYH10, DSTN, PDZD7, SSBP3, SELENOI, NEURL1B, IRF7, LOC100129924, ITPRIP, DNAJC27, ALDOA, GMEB2, SNAPC1, TRIP11, PDZK1, CCDC61, FAM120B, TAFAZZIN, TUBGCP6, RRM1, MAGEE1, HSPH1,
SDCBP, STIP1, THOC5, MCF2, ABHD2, MFSD12, TRAPPC8, RNF166, STX16, EIF3J, SNCB, RINT1, KLC4, NXN, CFLAR, NIPSNAP2, LONP2, MFN2, PDE6B, GALR2, BICD2, ABHD12, DMAC2, ABTB1, ACSL5,
LRAT, LAMA5, MAB21L2, PDCD6, CLDN23, BOLA1, NPC2, PDGFRB, WASHC5, UTP15, CCDC106, EVA1B, ZNF385A, MKKS, KIFC3, PLEKHM2, PREPL, FBXW2, SPMAP2, BMPR1B, PLBD2, SNX22, KCNK7, DEF8, COA3,
TAS2R7, IGFBP3, MCOLN1, CHCHD10, RAG2, FXYD3, HSPA9, ACBD5, TLE2, FNDC5, AVL9, OCA2, DNAJC5G, RIDA, FADS1, IL7R, ABO, DPH1, NUDT22, TYMP, RBPMS2, PCOLCE2, LGALS3BP, CLPS, MAP2K7,
ZNF507, FBXO33, CSPG4, ZC3H12C, ABCC2, DSC2, GRIK4, SF3A3, CDC50A, AMIGO3, PHLPP2, TMEM260, SACM1L, CHURC1, STAM, LNPK, SNX6, TMCO1, DGAT1, MYH7, SGPL1, ALLC, CIB3, ACAD8, ATP5MC3,
SMIM23, ELP1, MAP1LC3A, GUCY1A2, NOM1, ATP5MK, APLP2, CSTB, ELOVL6, KLHL32, PTBP2, KRT18, SEMA3B, XCL1, DYDC2, CIMAP1A, UBQLN3, C4orf17, TRMU, CXCL3, VCAM1, RAD18, ADH5, SLC22A23, MOV10L1,
HSPD1, DHTKD1, LIMD1, MAP4K2, ADAP2, IDH3A, DYNLRB1, PBLD, RHOA, BLVRA, NINL, SENP5, C18orf54, KIF13B, CLTC, MDGA1, DECR2, LYRM4, RNF145, AARD, ALDOC, FAM124B, MECR, RNF14, NT5C3B,
CDC42BPG, TTC39A, ELOVL7, MOB4, CLASP1, ANAPC2, ALDH7A1, NOC2L, CCDC38, LAMTOR2, CISD3, PYGB, KRIT1, BLOC1S1, AQP1, GAS2L1, ENO1, PBX1, DGKE, MAPK12, FSCN3, MGAT4B, ZNF616, TOM1L1, PRDM14,
HAPLN2, EXOC6B, TTC34, FGGY, TTC12, DDX1, NPBWR1, TEFM, PYROXD2, SH2D3C, FRS3, CDKN2B, TMX2, CBFA2T2, SNAPC2, REM1, SRSF9, COX19, PRELP, UCN, LNX1, SNRNP35, DHX9, DENND3, TMEM255B,
MAP6, RAB9A, DMBX1, SUDS3, ANKRD34B, COL13A1, ISCU, MVB12A, MAPK13, QRICH2, GRK2, CHLSN, TSSC4, CCDC124, ACTL6A, TERB1, GLS2, FUT4, ADIPOR2, TMEM72, RRAGC, ZFP69, GAN, DNTTIP1, SLC25A5,
SYCP2, SLFN5, THUMPD2, SEC24C, SLC35B1, PKLR, ISG20, THTPA, LYPLA1, LAMC3, AP3S2, MED19, FH, KRT84, SULF1, TBC1D15, SEL1L, HGS, DNAJA2, UBE2V2, PLEKHB2, HFE, TMEM237, GPR160, PKNOX1,
PHB1, WDFY2, DSCC1, NRBP1, SLC25A11, MFSD11, ATP6AP2, MDH1, GPATCH2L, PKHD1L1, TAS2R42, RIPPLY2, GNG5, MPHOSPH10, ABCC5, NDUFA5, ACE, CGNL1, TSPAN17, EIF2A, POU2AF3, MAST4, PGPEP1L, SRD5A3, ETNK2,
DDX25, TSPAN3, NCOR2, B3GAT3, FEZ1, DNAJC5B, ATG3, SLC12A6, KATNB1, SCAP, EFCAB14, KXD1, C4orf51, SEMA3A, SYCE3, DAAM1, DLC1, TIGAR, LETM1, SERPINF1, TFRC, AOC2, IDS, GRAMD2B, GRIPAP1,
ASCC1, SERINC3, PSME3IP1, PNMA3, CDADC1, COPS6, TRAP1, DUSP12, LSM10, TRAT1, VEPH1, MPC1, CCT8L2, RALGPS1, SLC25A37, FMO4, UBE2D2, CLEC4D, POLDIP2, UTP3, SKP2, MECOM, GFRAL, MCCC1, SLC25A3,
COQ3, KLHL25, ESRRB, GAPDH, DNASE1L1, FAM3B, POP5, RTL5, CRAMP1, ATP6V1A, IDH3G, LAMA1, ALDH5A1, GREB1L, MINAR1, RPL37, IZUMO1, TOMM22, HK1, SDR39U1, NKIRAS1, CNNM2, CCT3, PDE7A, SLC24A5,
IFNE, ZMAT3, PTCHD1, AVPR2, ABAT, SLC25A17, SAMD10, WDR20, PRPS2, FZD4, ACADL, KIRREL2, NHS, BIN3, NDUFS8, PANX2, IPO8, CD274, TSTD2, KRT32, FOXA3, NOAZFP, TPI1, MTREX, MAPK15,
OFD1, NUDCD1, HELQ, LCN10, CREB1, UGT8, SORD, NDUFC2, ADSS2, SPOCK2, OLFM2, SLC16A5, TBC1D9, NFS1, ACAD9, PLEKHM1, UBE3C, SNX32, KLHL14, MRPL4, ZNF106, COLGALT1, ALG1, WDR11, NUP210,
NLRC4, TTC28, SUOX, MYDGF, LRPPRC, OTOR, MRO, PIGP, DNAJB7, MMAA, MARCHF5, STIL, RAB11A, SUCLG2, ADAMTS6, GALNT6, ZNF790, PPIB, UBA3, MAP1LC3B, VAPB, UBE2N, USP54, RAP1GAP, RUNX1,
FUT2, UGCG, HSPA5, RGS5, MAST2, APEH, USP19, CNTRL, MANEA, OXA1L, KLHDC8A, RHOT1, HS6ST3, SMAP2, DNHD1, CTBP1, SLC25A25, FRRS1, USP40, TSHZ2, CTSV, GREM2, ARHGAP12, C1QTNF9B, MSX1,
RPL28, TKTL2, LAT, HDGFL2, GPR141, TRAPPC3L, KRT40, CANX, YPEL4, PFDN1, IQCH, NCOA4, CLIC5, MORN2, GIMAP4, SPEN, FMO5, DSTYK, PDCL, MED12, AK8, TRMT112, CHPF2, UGGT1, ZNF217,
JAZF1, IGFN1, LRMDA, SFXN4, ARHGAP21, MREG, IL22RA1, RRAGB, PCNX3, SERAC1, MICU2, ABLIM2, ELOVL1, ARMCX5, TCF19, AMER1, SKIC8, ACP6, FGD4, SCRIB, IPO4, PARVB, NDP, C8B, EHF,
AASDH, SNCG, KLHL11, RIC3, DCAF8, CYP20A1, PGAM1, PSMD12, NAA50, CCNL1, PDPN, TNS2, IDE, ASB14, TMEM243, SFN, DCAF4, CEPT1, STARD9, ZFYVE16, MMUT, SLCO3A1, SNRPN, DRG2, SNTA1,
ZBTB49, CEP162, NUCB1, SLC28A3, CCDC120, LRP2BP, ST6GALNAC2, POLR3K, PTGER1, TTBK2, RB1CC1, ATP5PB, JKAMP, ADPRH, SLX4IP, TRIM24, STRA6, CCT7, SLC25A31, STEAP2, H1-8, TNK2, ANAPC7, PCDH9, BIVM,
RMND5A, USF3, TTR, APCS, DRC10, MGST2, PNMA5, GGPS1, KRT1, RAD52, GAL3ST2, OR6K2, LSM14A, KPNA6, NKAIN3, ALOX5, ARRDC1, ABCD3, FKBP2, UBQLN1, EHD4, TTC16, RBPJ, GNS, TIMM8A,
IGF2R, ANKRD55, PRPF40B, LDAH, DOP1A, PRAM1, MORF4L2, UBE2Z, MYL12B, INMT, BNIP3L, SLC4A5, ADGRG4, FAN1, PCSK4, HECTD2, GPATCH8, SNX14, MARK4, CNMD, OGDHL, ELL2, WDR25, ATP6V0C, ODR4,
ATP8B1, MLF1, CGAS, CRAT, SNAPIN, TLK2, SMPDL3A, SLC39A12, ANTKMT, RAB29, VWA8, PSEN1, SLC25A39, FIG4, FUNDC1, KNL1, CDC25A, SH3TC1, DET1, MYOM2, ATOSB, SCEL, PTPRA, NEDD1, RTL8B,
UBXN11, EXTL2, TYW1, ZNF566, CLDN2, DYNC1LI2, SUPT4H1, STARD5, ABCA13, AP3B1, FOXI1, LY6G5B, ABHD8, RCC2, CABP7, GADD45G, NOBOX, NDUFA7, IFT88, AICDA, RWDD3, RBMS3, LIG3, CKAP2L, TIMM29,
LRIF1, CEP164, TSSK1B, SSUH2, FREM1, MRGPRX2, UBE2J1, HIGD1A, CPEB3, PGK1, FSIP2, EFS, OGFOD2, PCYT1B, LRRC14B, KDM4D, LOC101929469, DNTTIP2, ATXN7L3, LCN9, PJA1, ANKMY1, STK33, ANGPTL1, MYRFL,
COMTD1, LRCH2, LNPEP, NEURL4, YTHDC1, FAM227A, PKD2L1, DACH1, SUPT3H, TSTD1, DDX60, TMEM175, ZFX, OLFML1, RNF115, OR4E2, TMC7, STAT6, MRPS25, LCTL, KL, AARS1, TMEM87B, ZFP2, FGF2,
PALB2, SUCLA2, TMTC3, PSMC6, MYF5, CDT1, KYAT3, TMEM253, PSMD5, SLC5A1, ZRANB3, TEDC2, COX11, CORIN, HECTD1, PCSK7, TPPP2, RILP, VAT1L, SLC38A4, MOK, COG5, KCNA2, TSLIG1, INPP5F,
EXOC5, TMC4, NDE1, HAUS1, MARK1, MICALL2, PNPLA5, FRY, URB1, SRFBP1, ADGRF2P, TLN1, FOXD1, PNPLA7, KCNJ8, ISCA2, UQCRC1, SDAD1, RND2, SCN1A, ITGA11, USP35, DNM1L, TRPM5, ANKS3,
FASTK, TMEM192, DNAJC15, ELF4, RASEF, TSHB, MAPRE3, PARN, FEZ2, EVI5, MUSK, OTP, GOLGB1, STAT4, IGF1, DDX49, PANK4, PAX8, NOL7, KCNJ16, VEGFB, WFIKKN2, EXOG, ABCC8, MVB12B,
GPX2, MED8, PNPT1, SOD3, DAP3, MUL1, PHF20, CARMIL2, DENND4B, MEPE, CCDC13, SLC31A1, POU2AF1, OTX1, GPSM3, ZNF641, COG6, CCR10, CTRL, LRRC10B, PARPBP, CAPZA3, PDK4, TMEM39A, PTK7,
USP20, SLC35D2, GPHN, ANKRD35, ARL5A, BLOC1S5, RSPH3, TAF11, FAM170A, IFNGR1, TUBA3E, GBF1, KANSL2, CERT1, RNF128, GABRA6, SPTSSB, EXOC4, CCDC54, TCEAL6, TSPAN32, CELSR1, ERAL1, C1QTNF3, HDHD3,
ZNF704, YARS1, RABGAP1, NDUFC1, PPIL1, GARS1, RLIM, CYP2S1, IDUA, SLA, TIMM13, MICB, SYPL1, MUM1, LOC730159, IL20RA, GAB1, CSF2RA, ALX1, XKR6, OR51D1, NFAM1, MIMS1, PAG1, DMAC2L,
TM9SF4, METTL18, ESPL1, YBX2, MAP2K2, GPKOW, FASTKD2, SLC15A4, SLC39A13, KRT222, EIF2S2, IQCF1, VCPIP1, CEP57, METAP1, ACBD4

Low expression (646):
BET1L, HEG1, MGAT1, CSN3, BAZ1B, TLCD4, ADAM12, MEF2D, PIGA, EDARADD, HTRA3, CCDC9, CDHR5, HEBP1, ABTB2, FGG, LRRC40, CTPS2, OSBPL10, PDZD8, ATXN1, CYRIA, SPATA32, PLA2G3, IDO2,
FAM89A, SDS, NAA15, SCN5A, KRAS, GPR155, CPT1B, SIX2, EPC2, RSPH6A, FAM32A, CCSAP, GIMAP6, STK26, DDAH1, GPR26, SLC3A1, CDCA5, TRAF1, MORC1, SH3TC2, TGM4, POLE2, ZFP36, MLF2,
GDF6, CHTF8, LHFPL4, DGKK, PHTF2, MYNN, BSND, RASA3, RSF1, COA5, NTMT1, CDCA3, WDR45B, USP15, TBPL1, KRT80, NUDT13, CIDEC, TEP1, TMEM213, LITAF, MRI1, FBXL20, SOBP, ASIC1,
DHX32, H2BC18, ATP23, CDPF1, MED30, PPP1R3C, PAX3, JPH4, DIMT1, CORO1A, LUC7L, MPP2, NXNL1, CD2, NCAN, GPR156, BTG3, EPX, TES, GPR137C, GALNT18, USP30, HPRT1, SUN5, CHST4,
VPS8, ALKBH4, ESRP1, DCTN2, PRMT2IP, SELENOS, NOP16, SIRPA, CALHM2, LRRC32, SLC36A2, MPIG6B, PRSS16, ARAF, PCSK2, PTH2R, LRRC42, RBM28, MAIP1, NAA35, FBXL8, PLEKHF1, CHD3, SSX2IP, PPIF,
FRMD6, CCNC, TIMMDC1, TSLIG2, MMP1, FAM110A, DVL2, LARP4B, SPEM1, DIDO1, SHARPIN, MGME1, ZHX2, HNRNPDL, MICAL1, MAK16, CDKN1B, PRR23A, MRPS17, DNASE2B, F2RL1, CLIP1, RPTN, ITGAL, CALHM6,
ICOS, PIK3CG, FNDC7, C15orf40, CENPT, GUCA2A, POLR1G, CD7, ANGEL1, RBM8A, TOP1, ANKRD53, ZNF282, PAPSS1, GRIN1, CNGA2, FTSJ1, APOC4, PEX7, CFAP410, ZGRF1, NMI, POLR3GL, FZD1, ST6GALNAC1,
ADGRB3, ARHGDIB, PIWIL1, PRND, MED13L, NFE2, SCAMP4, POLR1D, ZNF638, YIPF5, ABHD16A, COL18A1, FAM167B, DGKH, CAMK2B, GMPR2, GGA1, ZFAND3, RBSN, IGSF6, INTS13, CDK5R1, LRRC2, HMGCR, CRLF1,
PARD3B, SCLY, UBTF, MED26, GAS7, PLCH2, MNT, PEX6, SMIM24, CHMP4C, SIL1, CPN1, GDPGP1, C1RL, TMEM132D, PFAS, AGPAT5, ALX4, ARHGAP17, NAGS, BORCS6, USP13, TERT, TMEM116, CES5A,
GNAQ, MRPL51, TP53I11, SLC19A3, ZMAT1, KLK5, GNAI1, DERL1, CEP290, PRSS46P, SOX14, S100G, SLC52A2, KBTBD4, CD5, SBSN, TAGAP, OXCT1, CAMK2A, U2AF2, CDK5RAP1, TBC1D22B, MBOAT2, NAT14, CSTPP1,
C9orf152, FANCB, PHF23, CDC42SE2, BORCS7, CST5, ZNF408, KLHL28, ECD, PLXNC1, FCMR, SIRPB1, MAZ, ETFBKMT, ATF7IP, NME3, CHST6, WDR83, ZC3H10, PDIA5, KY, NKG7, GUCY2C, MRPL36, SLC43A3,
SLC41A1, TMEM144, CNBP, ASIC2, PDE8B, SBNO1, SLCO2B1, GRIK2, LRG1, CTDNEP1, TDRD6, PKP1, ST8SIA6, LYSMD4, RTL1, NUDT9, KCNMB4, ANKRD26, EEPD1, CERS6, SPPL3, NHERF1, IFRD1, AGFG1, GLRX2,
GATB, PSMC3IP, C19orf81, CELF3, DOK3, NCEH1, LALBA, ALDH3A2, FBH1, UPK2, SLC30A2, GNB1, PCK2, PHAF1, MARK3, CCDC169, PODN, DDIT4, DCTN5, EFHB, POGK, NUB1, CD47, MCCC2, ECE1,
IL18R1, GFRA2, BROX, MCOLN2, TPK1, DHFR, KLC3, DDX46, RNF25, MOAP1, CDX1, TMPRSS7, LACTB2, TAOK1, LOC728637, PHF3, EPM2AIP1, C5orf47, KCNS2, BCL11B, PCSK5, LRFN4, AMER3, SNRNP70, PRKAG2,
C21orf91, QPCT, AGXT, CHCHD6, MMP14, RAD54L2, FLOT1, PRR5, FGFR4, AEBP2, PLEKHA1, KLHL10, STIM1, CHD4, C19orf53, PPP1R17, ZC3H12D, DDX56, CIRBP, ZBTB12, GPR88, XPO7, ENPP1, RGS9, HSD17B4,
TNNC1, SORCS2, RASSF10, SDHAF2, RAPGEFL1, CEBPD, NAAA, MANSC4, DPPA5, MOV10, PRIMPOL, CDH4, PCM1, ING5, CACNA1D, RNF135, STK11, YIPF4, LECT2, OSBPL11, SNU13, KLF10, SLC33A2, LMCD1, ZAR1,
LRIT1, C6orf15, LHX6, CNKSR1, THAP11, RSL24D1, TMEM161B, DCBLD1, ETV1, GRM1, KIF2C, GIT1, TWF1, NANS, PHF10, PCNX1, RRH, NECAP2, MSC, RFX7, SPON1, NARF, SMC2, GATD1, BMP15,
ZCCHC7, NEMP2, MMS22L, DGAT2, WDR19, PFN4, THOC2, C3orf62, FAM133B, CYP8B1, TBC1D10A, MINAR2, SLK, DLG4, GPR4, TSPAN14, ABCA8, ZCCHC8, MATCAP1, AUP1, KLK12, TIMP2, MAP3K5, FGD6, PHC3,
GLMN, SARNP, WIPF2, THBS1, UQCRC2, SORCS3, ELP2, MBNL2, PIGL, SPATA4, PROZ, MYL1, SPTY2D1, CASZ1, CCR5, CRTC1, HSBP1, PLXND1, TMEM121B, CTU1, SHROOM1, MEGF6, UNC13B, PRRC1, MPLKIP,
ZC3H18, STOX1, SPTB, ANKRD60, SP2, HNRNPM, GALNT13, PAQR3, IGSF3, SYTL4, ARF4, LRRC56, TSG101, HHIPL2, SYT1, LRRC3B, PCDHGB5, CASK, MMP13, BRICD5, SIRT7, CCDC198, OXSM, ANKS1B, AQP3,
ACE2, LYPD1, BANP, HNRNPU, SNAI3, CBX2, SLC23A1, DPF1, SARS1, NNMT, SSH1, RAI2, SERPINA6, RBM12, POFUT3, CCDC110, RAB27B, RPAP2, USP1, SLC6A3, RGMB, ST3GAL2, RPL35, MEP1A, B4GALT3,
LRCOL1, SYNGR4, TTC13, WDR13, RAB11FIP2, MEX3C, TNS3, OR1B1, MED17, LRIG3, CXCL17, CDK10, WDR64, ENG, MPRIP, TAC1, RNASE10, UNG, MAN1A2, MAP7D1, CD79A, PPP3R1, SMIM7, TM9SF1, CCDC159,
SLITRK6, RBPJL, CARF, OR5A1, VASN, INO80, WDR91, H2AC4, RAB40B, SPATA2L, KCNK10, BRDT, NDUFS4, KRT13, MTG2, ERRFI1, FAM20A, STRA8, CST6, RPH3AL, BCAP29, DCST1, EXTL3, ZWILCH, TEX13A,
SMYD1, KDELR1, ZNF239, ARMCX2, IGFBP5, RAB3GAP1, UBR7, NARS2, FXN, SYPL2, PRICKLE2, SEMA4A, RARRES1, SLC25A41, ZNF334, CTSA, CITED2, TOX3, MORN4, EMSY, HOXA10, CDK7, USF1, PEX10, ZNF281,
NUP88, RAD54B, IL36A, TOMM6, CHN2, ZNF317, STAMBP, GLOD4, LIMD2, EIF3M, NMD3, SLC15A1, GBA2, PPP1R16B, FADD, GLOD5, MTMR2, SUZ12, EP400, TNFRSF17, CIC, PHYH, CBX1, KCTD17, PLEKHG4,
RNF180, IL17A, OR1Q1, TIA1, RPS3, ZFP28, RPS20, EMP3, THAP12, TROAP, RXFP3, CDKL5, ANKLE2, SPOCK1, SHISA9, IPO9, GABRA4, FZR1, CCDC71L, PNISR, BTBD3

Gene list: r6 part of nucleus prepositus
